# duodenum (part 2 of 2)

Organism: Sus scrofa
Source: TISSUES (Jensen lab), experiments channel; confidence from 1 to 5
Aspect: BrendaTissueOBO

The first part of the small intestine extending from the pylorus to the jejunum.

Genes annotated directly: confidence 1, Array, continued:
RAB19 BZW2 DCTN5 CH25H SMARCC1 VAPA APOBEC3B COQ5 SESN3 COL11A2 HMOX1 DNAJC14 XPOT CCNG2 WDR7 SMC6 IQCE FMR1 MSH4 JAG1 ADGRG5 LIX1L KCTD3 ZFYVE21 MAPKBP1
MINPP1 MIR7-2 LEMD3 KPNA3 CREBRF PAF1 DDX28 PCF11 TULP4 SPINT1 ADAM9 ARHGAP12 P2RY13 SLC35B4 REST KLHDC3 CD69 ABCC5 TOX PLLP TMEM230 ACER3 CHMP2B MAP1B MON2
ACADL STRBP UBE2H VCF1 CAPN7 PSKH1 ITPR3 ARF5 TBC1D31 GOLT1B AGAP1 ARG2 BCKDK UBQLN4 MIR320 PPIE RBM8A HNRNPDL POP7 F1RW79_PIG BID AKAP9 DPCD SCML1 VMA21
COPS4 IGF2BP3 BTAF1 RHOT1 ATXN7 ARMCX2 FAM120C ELF1 SLC18B1 TBL2 NUP98 CEP95 SDE2 RRM2 SRXN1 ANKLE2 RASSF2 MAP3K3 ATE1 VPS13D BLTP3A TMEM170A SETX USP38 FAM13A
ZMYM4 MANF MRPL20 CCL25 RMP64 NR1D1 BCOR FOXA1 ARAF HSPG2 SLC35F5 ARHGAP15 ASB7 TVP23C PSMF1 NONO MSI2 CENPV RANBP9 TMEM70 NAMPT PKP4 NCEH1 KCTD9 OIP5
TTC31 C12orf49 HIGD1A MRPS31 TEK RNF144A MIR1343 WWC1 PIGN PPP6R1 ABRAXAS2 TWSG1 IER3IP1 PRKCQ CMIP LRIG3 PCSK7 ATP7A FAM149A PBX1 ESYT2 SUPT6H CTNNBL1 BTC ATP6V1E1
FABP2 FGR ZBTB7C RDX HYCC1 F1SF13_PIG TRAF3 ATP6V0D1 LZIC FBXW5 MCFD2 LIAS COL12A1 HABP2 HMOX2 CORO1C DERL1 UQCR10 PPP2R5A FAM120A HHAT MTARC2 HNF1B FAM174B SH3PXD2A
CNNM2 SLC28A2 EBAG9 AFG2A ARL6IP5 SKA2 POGK SEMA6D QTMAN CD3G PLPP4 MON1A FASTKD4 NOTCH2 POLR3GL GGACT EXOSC4 FMOD DGKA MPDZ HS2ST1 EXOC7 FGD3 SMIM11 JTB
DACT1 ITPK1 ARFGEF3 ATP5PO TMEM268 KDM4A ABCC10 ANKRD40 CDC25B TCAF1 STX3 C11orf52 CNDP2 PCCA NFKBIA TBCD GTF2E2 DUSP10 PUM3 OPTN PAN3 GPANK1 CENPK FBXO7 RNASE1
WNK1 ENTPD6 CSGALNACT2 HDHD2 GPR180 NOM1 TUBB4A RBP2 EVI2B CREB3 NAV1 VRK1 ERN1 NUBP1 POLR3K TRPC1 VPS13A RAP2C CYFIP2 CD36 POGZ NUP54 ZMPSTE24 GTPBP2 ABCC3
OSCAR PRKCH AIFM1 FFAR4 GPRC5B RAB15 FCER1A MMP15 RAB11FIP1 SSBP4 ECM1 USPL1 TEX2 TRAPPC4 TTC39A DUSP16 SCAI NELFE TMEM175 TMEM139 PCM1 INPPL1 PRDX3 ANGPTL2 NCKAP1L
ELF4 SP1 HYAL1 MRTFA ANAPC2 RCOR3 KLHL28 TMEM135 LIG3 SMARCAL1 FAM76A BLZF1 VPS35 HEXD ADGRL1 PRCC SGCD COG8 ERO1A SDC2 TMBIM1 PRKD3 AHCTF1 LRR1 DIXDC1
NOC3L NPPC AHI1 CWF19L1 PPP4R2 MED1 SOCS6 VAMP4 HOMER2 EIF4E3 SYBU PRPF6 PHKA1 WNT2B LRRC27 NFKBIL1 NAXE PDCD5 CREBZF DENR GSPT1 MAPKAPK5 CLTRN OSMR PDGFD
VSIG4 GNB2 COX7A2 HECTD3 POLR3A P2RY1 TRIB1 LOC100517129 FUCA1 BRD3 POLR1D ASNS KIFAP3 SNRNP48 PLA2R1 PRRX2 AKAP11 BDP1 MERTK SEMA6A ERBB2 PLEKHA6 UBFD1 MDN1 NOL12
TBCK SMU1 RAB31 FBXO42 COX15 LGI1 FBXW11 RPP21 LYST PDXK HRH4 PRPF39 RYR2 MMP7 LOC110257159 TRPC4AP JUP TPPP TNFRSF11A MCM4 TNFRSF12A ATP11C HSPA14 HMG20A TRMT2A
PTPN3 PSMC5 SEMA3B ABHD5 RMI2 CNNM3 AREL1 SNRNP200 KDM4C CCDC125 COPS7A GYS1 SAP30L SLC19A1 CHCHD5 KTN1 CTSV HPSE HERC2 WAPL HADHA VAMP2 AQP5 RHEB LY75
MTFP1 TOP1 SLC2A12 SCARB1 GP1BB FBXO33 MED9 TRIM39 HEXA PRR30 TWF1 MTERF1 MYC RBCK1 ARID1B PLEKHA5 SEC11C MPC2 CCNT1 DNAJC13 CLK1 KCNC2 PIGA ABAT PSMD11
FHIP1B TTPAL SRSF5 CRACR2A BICRAL MNAT1 RAB22A ZNF326 USP4 MNDA ALCAM USP22 BCL11B ADPRM CEBPA HSPE1 MALT1 NBL1 I3LFU3_PIG MRPS15 SLA2 SRSF6 MTMR2 SPG11 RFC2
RUNX2 TRIM25 ASH1L DUSP1 METTL3 FLVCR1 FRMD4A SLC25A12 WDR48 MIS18BP1 HMGB1 OSTF1 MARCKS SBNO1 PARP4 CFAP97 KLHL22 TMEM68 KAT8 CCT4 CLEC16A LOC100522225 ALOX5 ssc-miR-1249 PPP1R15A
LHB-2 SYNGR1 WWP1 PPP6C SYNJ1 CIZ1 SHISA5 CNRIP1 NDUFAB1 MTCL2 BCL2L15 PLEKHM3 FBP2 C7orf25 CYRIA CIAO2B ARPC1B SECISBP2 FRAS1 SLC35E3 SYNM ZNF280C ALKBH6 ANKRD34C BDH2
DRAM2 AMIGO1 RTCB NME4 TRIM26 SLC36A1 EHMT2 INSIG1 ANKRD50 RAB8B RIGI USP12 CLDN7 CMKLR1 RAB3GAP1 POU2F1 TMEM192 ZNF148 RHPN2 FCHO2 ADGRL3 IKBKB CRTC2 INHA IL17B
PCBD1 CLRN3 GLIS2 TMEM115 F1RIK6_PIG MORC2 ADAP1 NUDCD1 COG1 HEMK1 VIPR1 HSD11B1 BTNL2 GPHN ZMYM3 CNTF PGP PHETA2 TMEM255A RACGAP1 KIF11 POLR1F AHR AMFR STON2
RGS2 DAGLA UBALD1 LOC100737180 TSTD2 FMNL2 UMPS XRN2 ACVR2B MIMS2 CPNE1 MED15 DBT MVP I3L9Z6_PIG CRELD2 ETFA IRAK1 MANBAL PDCD1LG2 MLF2 PLXNB3 NT5C2 RFLNA ARHGAP17
MTFR1L ICA1L CLSTN1 MBNL2 PES1 ADCYAP1R1 GALNT3 DENND5A RAB23 HHIP FAM8A1 CDK5RAP3 CCNK THAP11 SCRN3 ABCF3 NAV3 EIF4E TMTC4 ZKSCAN1 EEF1AKMT3 CRLF3 ITGA3 ANKRD28 ACOT13
SLC12A6 DDX50 ALG3 SENP1 NDRG1 RNF111 TAF4B EPHX2 PGD NEO1 OAS1 MS4A12 BCL2L1 TES SLC25A36 SASH3 SPAG9 ADCY1 GIMAP6 ZNF862 DHRS7 ARL2 CHSY1 IRF9 PTGES2
ZDHHC17 A0A287BQ31_PIG RASEF PSME4 MUC1 PPTC7 RBM4B SMIM15 MAK16 SC5D WDR25 TMEFF2 USP15 DHRS1 EP300 PLA2G7 SCLT1 DNMBP LDB1 TMEM181 DPT TMEM37 CAB39 SRGAP2 IRAK2
HES7 ABHD6 AFDN TAL1 SLC30A4 THSD4 GPD1L MTPAP NOVA1 TRIM33 NLRC5 RCC2 RAB13 RTF1 CNOT9 KDM5A CYTH2 AARS1 SLC6A14 NUP214 PRNP RGS4 COQ9 PCCB C18orf25
ADH5 NME1 LRRC41 MIR124A-2 LNX2 ATG7 ZXDC SLC9A8 LAMA2-2 LAMTOR3 A0A287B6B5_PIG TNFAIP3 PHTF2 MAPK14 HBB CLMP SNX13 REL HSDL2 ETS2 ACO1 IFT88 CARF GGA3 WDR62
TNC UBXN1 CPSF2 CHD8 FBXO28 CYRIB TXLNG FBXL19 PCGF2 SREK1IP1 C1orf210 SSR1 SEMA5A SRPX NAA10 SLC43A2 ATIC RAI14 XK CDC42BPA LOC100525350 RPS8 LINGO1 OSBPL1A SLC35F2
MIR338 ACTR3B OGT TRUB1 U2SURP MIF GHR MAP3K21 BAIAP2L2 MBTPS1 PPM1L OLFML3 UBA6 RTN4R SCMH1 MTHFD2L CDH6 DPYSL2 ROBO1 H2AW CDKN1A MRPS2 GMCL1 TTC3 HERC6
CYTIP PTPN13 RBM15 PSMC6 EFNA4 SS18L2 TMBIM4 NUP62 GBP2 LRRC8B AP5Z1 MESD PREP SNX1 SCFD1 VDR RELT DDX18 CNDP1 BROX CCL28 DPP7 ALDH6A1 DOCK7 CHST11
REV3L SLC35A3 ZBP1 REPS1 FRRS1 PRMT2 RBBP6 TOX4 GART SYPL1 PAPPA CCNH INTS8 RBM6 CHCHD2 E2F4 NLRP12 GCLC RET SNX27 ACADS DCAF11 RAN PPIG RAP1GAP2
CITED2 PRKCE TAOK2 NUCB1 MMGT1 YBX1 C12orf4 EMC1 MACC1 DYNC1I2 IRAG1 SMARCC2 DYRK2 STAMBPL1 CRYBG1 AGPAT4 CINP ORC3 LTBP1 ASB3 TLR8 SLC7A8 SFXN5 STK26 PIK3C2B
SPAST BMP4 GAK CCDC127 CPEB3 ZMYM2 MAD2L1BP AVPI1 LDAH TRIM47 HDAC6 INTS3 CLIP1 MRPL53 NOVA2 ALG13 PTPRK IL1R1 PECAM1 NEK7 SRCAP SLC28A3 LIPH RETREG3 HSD17B10
DCUN1D5 ASPDH ME2 RAP1GDS1 BLNK HAUS6 RPS19 TADA2B UHRF2 SYAP1 LOC100625810 GATC RPP30 EBP SERTAD3 CASP10 RBM5 MAML3 SNX9 ARHGEF6 TMUB1 STAMBP PSMD12 UBTD2 LSM6
CA9 SAMD4B ANO10 KIAA1549 ZNF703 ABHD4 KIAA2013 ALG10 SYT13 PPIF RNF145 COG2 CEP192 PDK3 C2orf76 CCNL2 ODR4 LOC110255326 TRIM24 RABIF FAM53B APPL2 KNG1 THY1 RNF19A
SNAPC1 CDK12 LOC100624149 CHUK BUD13 RPS7 FUOM CD4 EXOSC10 ssc-miR-199b-5p RUNX3 EIF1 LIN7C EN2 CST3 UXS1 FANK1 NFYC SDSL LIN37 MIR370 GBF1 PUM1 TMEM184C ATP6AP2
TBX3 ARPIN CENATAC EPHB2 POM121C RSL1D1 ADCY9 SIKE1 ZCCHC14 DLGAP4 ELOVL1 CEP104 SLC60A1 IDH3G RALGDS DAAM2 MAPKAPK2 DDX47 PHF12 MRPS22 ADK SMARCAD1 STYX SSBP1 TBC1D8
WTAP KIZ MIER3 SLC38A12 A0A287B5Q2_PIG KDM6A GPATCH2 SLC5A9 CENPI ACVR1B PYROXD2 RPS6KC1 ZRANB1 BMP6 CYGB ACAD11 CD84 ANXA5 LOC102162486 ELMO2 SNX30 ERH LPP ELP2 RBKS
POMT2 MIOS RASSF8 PSEN1 SOCS4 LSM2 NIT1 RLF LOC100519177 SS18 PFN2 GNAZ ALAS1 NAA60 OR13G1 PARVA MCAT MBD6 SKIC8 PACC1 KREMEN1 DOP1A C11orf54 APOA1 MFNG
TWF2 COL6A5 MRC1 TIA1 STARD3 LOC100624329 CKAP2 BGN WDR86 PDP1 MSL2 CTRC PRKAG2 CCDC88C GGA1 CARMIL1 ITGB5 IFT52 NUP50 PSMC1 ZNF507 RFC3 RSPRY1 SMNDC1 TCEA1
UROS DDX21 PRKAG1 TEAD3 EFNA1 NSF TP53BP1 HIVEP1 SERPINF1 CNTLN KLF12 NCOA2 GPER1 C1orf21 MADD FRZB EPHA4 HYI DERL3 ZBTB41 CRYZ CSK METTL16 SLC27A2 TSC22D2
CTBS OXCT1 DENND6A SLC41A3 TRDMT1 ZFP30 ADAM10 HMGXB4 ADSL SLC25A35 STMN2 KDR SMS CDC7 CASD1 SERPINE2 ZRANB2 PDCL3 RXRB SUPT20H TMX4 EPB41 EBF1 APOA4 CCNDBP1
CISH PDE4B SLC33A2 TTC14 WDR47 KDM7A MARVELD3 ALKBH5 SNAP23 IREB2 GNPTAB MYB RAPGEF2 CSF2RB PPARD RIDA CBR4 TYSND1 ATG2B SMARCB1 ACTL6A QRICH1 PPP2R2A M6PR GAP43
UBE4B CEBPG MEGF6 PITPNB ILDR1 DCP1A AIG1 PPARA SLC35D1 MYNN RNF114 SEL1L3 CLPB SH3GLB1 SHISA9 PNPLA8 MBOAT2 CFP EMP2 CCT6A RPA3 ZMYM5 TMEM248 LOC100153468 NUS1
SARM1 MFSD11 ZMIZ2 LYZL6 EIF3J CD68 C8orf37 SIK3 PANK4 PFKFB3 LOC100514909 CLNS1A ABHD12 USP8 A0A5G2R0P8_PIG RNF125 DAZAP1 VMA12 LRCH3 RUNX1 GATA3 SGSM3 FUS FKBP10 TYROBP
MCUR1 BCAP31 MBD2 ATG3 EIF3E MCMBP RIPK3 DNAJC8 APOD PLEKHA8 MME RIT1 DIP2B AGO1 SRSF4 TMEM229B ZCCHC17 GCA P2RY14 PLEKHG2 DESI1 TNS1 CPOX IGFBP7 SLC25A16
GATA5 MTA3 CHCHD3 SLC35A5 RPS25 CREBBP AURKA BMP7 TMLHE BMP5 AAK1 ORMDL2 TMEM131L MPHOSPH9 ING4 ZDHHC9 SLC27A4 FNBP1L H2AC20 ZNF217 LRPPRC PITRM1 GUSB HSPH1 ZZZ3
TUFM RALA SLC25A29 TRIP11 ssc-miR-296-5p ASXL2 RNF103 BTG1 GAN EHF IRF1 TEP1 PDPK1 ACBD3 TTC7B TNS3 VHL CEP164 LOC110257935 RHOJ ANKRD16 TTC22 CDK6 CROT SP2
NRBP1 EIF3D MIF4GD MRPS26 UBL5 LMTK2 FRS2 BCO2 LTN1 SOCS3 SEPTIN5 ASB13 PLIN1 GAMT LOC100524873 RMDN1 EXTL3 TPK1 SBNO2 LOC102158679 PM20D2 WWTR1 HGSNAT ERC1 SERINC1
SLC30A1 SMPD3 GIGYF1 GMPPA KRT18 GSTK1 RBL1 BAG5 LEO1 F1SDC8_PIG LPGAT1 RAP1GAP PMPCB SPCS3 NR2C2 PYGO1 PCSK6 GPR137B GTPBP1 ASPH GNB5 HR ZBTB7A TBC1D8B GRAMD4
SCYL2 TRIM14 NT5C FOXO1 ASCC2 COPS3 RHOH TPP2 FKBP15 IGF2R STAU1 LOC100155572 SNRPG HELZ KLHL2 DACT2 PYROXD1 LIN54 NUP155 MLN KALRN TMEM259 GPBP1 C9orf72 MBP
FOXP2 NACC1 AIF1 XPO1 LPIN3 ANAPC4 LOC100153205 RAB30 MTIF2 CTPS2 MRPL3 MBD5 JMJD6 DGAT1 RB1 FURIN MTHFD1 RABGEF1 CSDC2 PNP NMT1 TMPRSS2 SLC35B3 SRSF11 MINK1
ST7L ATRAID LDHD RCAN1 RIF1 HUS1 HDAC2 KIF21A CEP85 TIMM50 TP53BP2 DYNLL2 TRERF1 NIF3L1 RALB ADCY6 ARMC1 SLC10A7 FICD HEATR1 APAF1 TNIP1 NMD3 IRF2 TIMM21
TRPM7 COX7A1 SLC24A4 DIPK1A SLC5A6 NIBAN1 DEK KIRREL1 TRAT1 FOXN2 CTNS RASA2 MOSPD2 MAPK6 RPS2 USP37 CYC1 INPP4B BSCL2 GPX4 WT1 PEX5 MST1R RPL27A OPA1
SLC6A6 MTMR3 SNRK TASOR TDRD3 HYOU1 MYO9A TP53RK METAP2 SMAD3 NFASC MYD88 ZFC3H1 PPP1R15B RBMS2 ADD1 GPATCH2L EPB41L3 NCK1 RGS7 NTAN1 NUP205 UBE2N HNRNPH3 GSTO1
SOX17 LMNB2 TNKS EGFL8 TCP1 IFI44 SORD SLC9A3 SLC25A24 VAC14 FUT2 CDK7 RANGAP1 TANC1 GALT RAB27A RIN3 DPP6 PARP1 SMPD4 SCIN SNRPD2 RNF217 NES RAB35
FLT1 PTPRD MIEF1 SKIC2 MEGF9 HPS3 GNL2 AAMP TXN2 LSM1 TBC1D10A SNX7 RICTOR CDC42SE1 OTOP3 PCBP4 CLDN3 YWHAG TERF2 AHNAK RBPJ AGO4 FIS1 APMAP BAZ1A
TMEM183A VBP1 AGL NTAQ1 TMEM106B BCR TMEM236 PIGT MIR383 IL13RA1 F10 CCDC90B GOT1 PSMA3 TTYH2 VPS35L CSTF1 NIPSNAP3A DIAPH2 ATP9B GOLGA1 LOC100154128 TTBK1 IL17RA SMC1A
RCN2 CSNK1G1 PDCD4 HSF4 PARN TUT7 ATG5 CHST2 STX18 NOP10 GRPR CHIC1 DYNC1LI1 P2RX5 BFAR RBM48 OGFOD1 WDR26 GK PTGFRN HEPACAM2 PPIP5K1 PLXNA4 AKAP10 CCSAP
SLC25A26 RANBP17 RMND5A TUSC3 NPC1 SCAF11 TATDN2 RETREG1 SFXN4 POLB NRM USP6NL CLCN5 ZYG11B SH3D19 SLC2A8 CD247 SCN7A PLA1A ST6GALNAC1 PTGER4 COL5A2 VSIG10 ARMH3 PIGP
RNF139 INPP5J ACY1 RPRD1B MPZL2 LAMA3 DICER1 BACE1 VPS72 SLC25A38 GSTA4 RETREG2 SDF4 TMCC3 AUTS2 RANBP10 HVCN1 CHIC2 ZNF75D NIBAN2 ITGB4 CREB5 GRIA3 BCL6 DEPDC5
MKKS B3GNT5 UNC50 KAT6B MBNL3 KIF21B MCOLN2 ACIN1 SPRY1 PHF8 TTLL5 PLS3 GPR107 CRIM1 ssc-miR-30a-5p CNOT7 MAP4K4 SEPTIN7 GPBP1L1 PDIA5 UNK RPS6KB1 ATP9A TLN1 SETD3
XPO5 PANK1 FXYD6 MCM3AP TERF2IP RNF150 FAXC MBOAT7 GPR82 EHBP1 C4BPB SMPD2 CCHCR1 ERI2 C1GALT1 TRANK1 FKBP5 BTD MATN4 SCAMP2 BAG1 UBXN7 SMPDL3A HADHB MTSS2
TBC1D23 PREX1 ZNF618 EEF2 PTPN12 MYO1A ATP10D TARBP1 ANKRD12 FOXN4 DISP1 HMBS MIR181A-1 NCBP3 DDX54 FZD3 C5orf30 SESN1 PEMT PIGO FBLN1 AP2B1 AKIRIN1 ACADSB LRPAP1
LRCH4 LOC100153598 UBE2A TM4SF1 TMEM165 SLC2A10 LOC100515837 ACP1 CYB5A FBXO11 HERC1 NAALADL2 SOS1 ELP3 LOC100525318 NSUN2 CRISPLD2 MTF1 LRIG1 TIPRL SND1 THUMPD3 THRA CBX5 UHMK1
SARS1 REXO5 EXOSC8 DDHD1 MRPS17 AZI2 MIR574 MINDY1 AFTPH SLIT3 TM2D2 ADAMTS10 FXR1 SEMA4G ANKRD49 RPF2 MIR105-1 SIAE ARFGEF1 SUCLA2 CLASP2 RFC5 SNW1 GANC USP34
COPZ2 TTI1 NOL11 ATP1A4 MTMR10 FGD1 PPM1F PALS1 NDEL1 DENND1B CLUH POLR2M EGFR DCUN1D3 KLF6 PHYHIPL JAML LUC7L3 CAMKK2 SLC1A1 B4GALNT2 FAM20B COL2A1 NCAPG SAMD8
ATF2 CLMN TOP2B CELSR1 ADAR PARP2 ZNF362 LOC100622780 SYT12 SERINC3 TADA3 AS3MT RTTN PTPRS TNFSF13B SNX3 ECE1 SUPT3H ANGEL1 FILIP1L RNF38 DPEP1 CALCOCO1 NLN FNDC3A
ERBB3 LOC100738642 LOC100523310 CRKL LRRK2 ELAPOR1 PODXL CLDN18 GTF3C3 NSD2 DNAJB9 FAF1 THBS1 ROR1 MIR326 SEC22C STAT5A INO80 SLC49A4 DNTTIP2 APPBP2 PRSS55 FAM171A1 SOX9 GLO1
PIP4K2C EHD1 HSPA13 ARFIP1 LOC102164547 ITK CTIF ZYX TMEM176A C1orf53 CYP2J34 UBP1 PDSS1 MRTFB FLNC WBP1L GGT1 LRRC45 CACNG8 USP10 ASB6 SEC23IP BICC1 TRIM27 FLRT2
CBL TRAPPC9 TRIT1 PSMD3 NPR1 GNPTG CXCL16 WSB2 LATS1 RGMA ANKRD44 F1S4M2_PIG MIA3 PTPN11 DPYD CSF1 FBXL3 DHRS4 BCAS3 DTNA EIF5B CDKAL1 RBL2 RPAP2 TOX3
RBM7 C1QL4 SPTAN1 BCLAF3 KRAS GFM1 ARHGAP42 CDKN2C MITF IGF2BP2 BRK1 EIF4EBP1 PIK3R5 MIR874 TRPV5 THOC1 PGM2L1 TAF5L BPHL CDK1 BTBD9 CD83 EFL1 LUC7L VLDLR
CERS6 TCF21 CNOT11 AGK MARCHF6 DCTN1 PCK1 GORASP1 ZKSCAN8 FEZ2 NR1D2 CBX4 CCNC NNAT AP4E1 UFL1 CTTNBP2NL SLC25A11 WBP11 DNAJC7 SEMA3C CLEC2B LCK PAFAH1B1 ECH1
THAP12 SDC3 MAU2 SECISBP2L HIC2 COX6B1 RNF181 SLC38A5 COQ10B KCNJ8 SGMS2 BAZ2A DEDD PPM1G DIAPH3 XYLT1 SPINT2 PLEKHB2 GALNT2 GPS2 GLIPR2 AASDH EXOC6B POLR2C B3GALNT2
GCC2 PLEKHM1 MECP2 BANK1 MCEE SOCS5 DOCK2 MYBL1 OSBPL3 C8A P4HA2 BRPF1 ETFB PLAA NKG7 POLD3 TEX261 ADCK5 LCP2 POLH ZNRF3 SLAMF7 ACSF2 TMEM245 PDZD8
SERPINB1 AGPAT5 SSH1 GOLGA3 PRUNE1 SUPV3L1 PPP1R12C TTI2 EBF3 TRMT6 ASIC1 INPP5D HIP1 CNNM4 CMAH INPP5K RFWD3 PEX6 INIP FBXL4 AMOT LONRF3 C1QTNF2 CABLES1 CAPN5
ODF2L RTL6 EEFSEC PCSK5 VGLL3 FAM177B TKT STIP1 HOPX SNX17 NDUFS7 MTMR1 HDAC9 SERPINE1 MYO5A STAM PLK1 SLTM VKORC1 ZNF134 RRP15 PRRT3 GFUS FGFR1OP2 ZDHHC20
PAK6 TTLL1 BMP2K GUCA2B GZMA HCFC2 ZNF706 LOC100513889 ING3 KATNA1 PCGF5 CASP6 PI16 CAMK2D COG7 KMT2C PNPLA2 TTC33 PINX1 LCN15 TRMT13 GHRHR DLL1 PLA2G2C PANK2
CNPY2 MSL1 RAB11A BNC2 WRN DOCK5 BSDC1 CRLS1 OR51E1 YPEL1 KCNMB1 H2AC12 PUF60 AAGAB SLAMF6 PFKL TSC1 ABHD17C MICAL2 CRADD FGD4 ANKRD6 GALR3 IDH3A HSPB8
RELL1 SUPT4H1 SEC24B STAT5B GORASP2 CLPTM1 NCOA5 CDK16 ATP2B4 ELOB SSTR5 CIB1 SPPL3 SLC2A3 KCNJ3 NDFIP1 CD3E NCAPD2 ENAH LRCH1 PDGFC SETD1B TTF2 SPECC1L TIMCC
SLC17A5 KRTCAP3 ATOSA ABR ADAMTS9 KLHL42 FZD5 FYTTD1 SMC4 NCL MCU ANP32A FAM114A1 DOLPP1 NCS1 TAPBPL COG5 GIT1 ZNF106 TMEM167B FZD7 BYSL MIEN1 FBP1 ADTRP
PTCH1 TMEM260 ALDH2 FARSB RPS6KA1 TSPAN7 TCF25 TMOD3 CATSPER2 VARS2 NIT2 SH3BGRL2 NHEJ1 MORN4 PLEKHA3 ADGRA2 NBEAL2 LRIG2 MFSD8 MCRIP2 SETD2 FCHSD2 PRMT5 CLDN15 SLC39A8
LOC100154179 MAP3K1 UTP11 EIF2B5 HAND2 UFC1 CCT2 TMEM209 PLSCR4 AMD1 SEC22A SPPL2A MGST2 PHRF1 TFCP2L1 SLC50A1 VPS41 PLEKHF1 TEX10 AMDHD2 SEC24C SLC22A23 NTN1 MPPE1 FCGR2B
ANKRD13A DNASE1L1 SNX2 RPS6KA3 DGKD VIRMA CYP2A19 TXNRD3 PHKA2 MED14 THOC6 LMBR1 PANK3 RAB3D DNAJA1 TSPYL1 TIPARP METTL25 ENPP2 SLC38A9 GTF3C5 CYP51A1 SPRYD7 PARP3 UBXN2B
GRTP1 ATP6V1C1 SLC33A1 IQSEC1 CUEDC2 TRAP1 CHEK1 ANO9 PDE3A FCF1 TMEM120B PI4KB AGPAT2 UCP2 ARMCX3 SETDB1 SLCO3A1 F1RJS7_PIG ERCC6L2 CCT3 PIM1 PTPRA TOR1AIP1 TRRAP ANKRD22
SMARCD1 PRR13 WASF2 TRAPPC2L LOC100514282 STEAP3 RGL2 SUN2 TMEM254 BCAT2 NOTCH4 PARK7 FBXO9 DRG1 BASP1 FXYD5 NDUFS2 TDP2 WFDC2 AFF4 CHMP4B EDNRB ITGB1BP1 TMEM63B ANAPC5
IRS1 KCNA3 SLC2A2 FARP1 TNPO2 NEK6 BCL2L13 ZHX1 CD55 FAM114A2 CDK8 SEC11A SCD5 DRAXIN NIPSNAP1 ENPP1 KDELR3 ATP5MF TOR3A HHLA2 KCNK1 IPO9 EIF2B2 MIR342 TRAK2
RHOB WDR4 C1orf115 TNFRSF18 PIKFYVE PEDS1 FOLR2 RCOR1 NFX1 TLR5 SLC2A4 SLC13A2 NCAPG2 ATN1 MRPL38 EIF1AY LRRC20 GLIPR1 CSTF3 ZEB2 MBTD1 WASHC4 GPAM EFNB2 KDM5C
KMT2D LAS1L IL1A POLR3D EDF1 EPC1 IKZF4 EIF4ENIF1 HNRNPLL EPS8L3 MICU1 LACC1 SH3YL1 AGO2 AP1S1 SORL1 MRPL18 N4BP1 FOXO4 CCDC71L PLK4 RHNO1 TNRC6C IFI30 SCARA3
DTD1 WASHC1 LOC100515534 COL5A1 ASAP2 AKAP7 DDHD2 DNAJB5 PCYT1A CCR9 GABARAPL2 VSTM4 TSPAN12 ECHDC1 NRF1 FYRD1 ATAD2 FDPS TMEM191C GZMB KANSL2 SGCE CHST10 USP30 METAP1
TMEM87A RNF2 HIGD2A MED8 RTL1 UPP1 CHURC1 POT1 PRIMA1 ASCC1 CACNG4 NEK4 NIPBL SPOPL COA4 NDUFB11 C1orf131 OSTC MCCC2 PARL WBP1 SSH3 SYNE1 PA2G4 ATXN3
RNF149 PHF19 FABP1 TRIM35 SRGAP1 VPS33A TTC7A ENPEP WARS1 DHX35 CSNK2A2 ASF1A KLHDC10 MTMR7 KIF13B BRD7 MYO5B FAM204A ssc-miR-150 SOD2 IDS ANK2 MYO10 LEPROT LRRFIP1
ZSWIM6 ICE2 SLC25A13 SUSD3 RAB29 BLOC1S2 GAS2L3 GOLGB1 NECTIN3 CDKN2B EMC3 SENP3 ITSN2 POPDC1 C8orf82 CD38 PLPP5 LAMB1 TMED5 LMO7 PSMB9 CLEC14A SLCO2B1 ZNF292 KDELR1
PLXNA1 SLIRP MAGI3 CCNB2 RASSF6 ANKRD10 ADSS2 EML4 STXBP1 ETV3 DDR2 GAB2 UBL7 TLE4 DHX37 SRC HHEX HNRNPAB CCDC39 CDKL5 TAF2 ABCB6 ELL CHODL OTC
TMEM278 OCRL NDST2 AMOTL1 GAPVD1 NKAPD1 IFIT2 ZC3H15 RIPK1 PDPR DCAF6 FIP1L1 GRIFIN BLTP1 MIR130B NEDD4L SMG7 ABCG8 CLEC7A STK17A KDM1A PIP4K2A SLC30A5 USF1 UTP4
ARGLU1 PARP12 DAO CD37 EMC2 TSPAN13 SKP2 UBE2Z CYB5R1 LOC110258620 PRR14L TIMP1 CRHR1 NUP210 DYNLT1 GSK3A MIR185 ADGRA3 FGGY ELOA ATPAF2 CMBL ZNF800 HIBADH CDCP1
SCFD2 NSL1 IMP4 DAB1 SCARA5 SCAPER JPT2 DECR2 SNF8 CAP2 ASB1 CCT5 CENPM SBDS PEG3 WDR20 PTAR1 MTHFR PSMD1 ZBTB6 TRIAP1 WASL LOC100524144 ALS2 IARS2
LOC100524431 TRAPPC8 NHSL1 PDS5B STX2 AGMO INVS SEMA4D GIT2 PECR VCAM1 RFK RBM38 SRP68 BCAS1 DOCK10 CRBN CCL5 SETD5 ZCCHC7 INTS6 FADS6 STK38 SNAI2 HPSE2
DPP9 SUCO AAR2 MDM4 GALM ADAMTS13 DGKH TNRC18 PTGIS ANK3 RBM14 PGRMC1 BHLHE41 PKP2 AIFM2 FKBP4 ING2 BRIX1 ERGIC1 KANK4 TBC1D9 HCFC1R1 PDE6D DXO CHMP5
SAP30BP MGAT5 LSR MIR23B DTNB MAPK8 ZNF398 AVEN PPWD1 SYTL2 FHOD3 SCO1 CLU FOXP4 APBB2 SCART1 VAMP3 TMEM41B TMED8 SIPA1L1 ADAMDEC1 INTS9 MRPS18A ZSCAN29 WDR12
TMEM33 TTC28 SCAMP3 SYMPK ARID5B TESK1 VPS39 SRP72 SLC15A2 WDFY3 FAIM2 MTHFSD FUNDC2 IARS1 TMA7 ALDH1A3 VCAN VPS28 NFKB1 PHLDA1 COMMD4 AGER SHC1 RNFT2 OTULINL
SESTD1 EYA3 KDM2A ZDHHC16 PSMB7 ITSN1 RRAS HYCC2 DONSON TMC7 RGS6 ITGAV CRYL1 ALOX5AP TMED4 IPO13 PARD6B COL18A1 COQ6 CYB561 IPO11 NAT8 AMZ2 MKNK1 SLMAP
LOC100524999 SGSH DQX1 SPOCK3 FCER1G NAPG STAT2 TMEM203 H2AZ1 PTPN9 CCN2 GATAD1 BAG3 PISD MYLK CENPC TTC39C ST6GALNAC4 ORMDL1 NHERF1 GPA33 SLC8B1 SNX19 DENND4A ST14
GM2A DIABLO HINT1 TRAF5 MOSPD1 ETFDH PLXDC1 ASH2L TMEM63A COG4 MIR210 ENOSF1 ACAA2 RNASEH2B TMEM128 PTPRE SPI1 PLD1 BAX AGA NFATC2 STXBP3 ATP5MG SLC29A3 EEF1D
MCM8 ISG15 YAP1 LOC102158693 RCAN3 XPC CILK1 PTPN4 L2HGDH RIC8B SFRP1 ANAPC10 DENND1A G2E3 CDCA7 EYA1 ALG5 PBXIP1 NAPA ZMIZ1 PHLDA2 PEX1 SGPP2 ARHGEF12 SUFU
GDF9 LOC100511937 ACTR8 CCDC80 KAT7 CCDC149 SPATS2L GNAI1 ZNF281 PRDM1 TGDS REPIN1 CWC25 LOC102159861 ACVR1 FSD1L ANKFY1 NRIP1 RGL1 UFM1 MEA1 CCDC82 CMTR1 CHMP4C UQCC2
RRAGC SH3BP2 SPAG1 BMS1 MED17 SNRPA STIM2 MADCAM1 CTSA PRDM16 UFSP2 RGS1 CHRDL1 SLC5A1 MIR23A PAFAH1B2 PRPS2 ATG16L1 SEC61B STARD7 COG6 CHD1L CUL2 TOR1AIP2 HIVEP2
ESYT1 LMNA DCBLD1 SCLY MAP2 PTPN18 DTWD1 DSP THOC7 HCCS ARHGEF9 XPO6 SLC35A2 MIR1224 SLC25A4 NXT2 LAMTOR1 OGN ARNT DHRS3 CD58 ADGRG1 POPDC2 HIPK4 ZDHHC14
ZFAND2B ARIH2 DAB2IP BECN1 SUSD6 AMMECR1 JAZF1 C6orf89 ALDH3A2 SLITRK6 XIAP MLLT10 IKBKE NT5DC2 DARS2 NR4A3 PPIH NASP MRPL50 UBA5 C1QTNF6 IVD RNPEPL1 LRRK1 CXXC1
CRACD RNGTT XPO7 MPPED2 ENTPD4 NME6 RFC4 NRARP RLIM IMMT ACP6 ABCB8 CHMP2A AFF2 DUSP12 TRAF3IP2 MPDU1 CDK19 SUPT7L F8 GPR160 NCBP1 ESRP1 TBCCD1 B3GALT5
CELF2 METTL6 OFD1 RAB25 PRRG1 PSMD7 MAGED1 ATXN1L MAVS SERPINH1 ABCB10 ST3GAL2 UQCRFS1 HDAC5 IL2RG LIFR UFD1 TNFRSF17 JPT1 RCBTB1 LCAT TMEM231 UTP25 FMO5 UAP1
OXSR1 ATP2C2 HIRA MTSS1 AGMAT DHX57 RIC1 AURKB C14H12orf43 GRB2 MX1 MRPL47 HEBP1 PLCB1 COL22A1 VPS54 SH3RF1 SLC38A6 CHGB PRTFDC1 HDAC7 METTL9 MARCHF5 TGFBRAP1 AATF
DCTD ACSL4 F1RXG7_PIG RILPL1 BOD1L1 COMT OGDH A0A287ATV8_PIG PJA2 CRYGN DMTF1 RAB40B ELF3 LIPA SLC22A17 MCTP2 MRPL43 LYVE1 HIF1AN CHPF2 NFYB PDGFRL BRD4 SNRNP40 MBIP
CDK10 NDUFS1 PRM1 ZCCHC24 LOC100737768 I3LKY7_PIG UBXN4 ZNF565 POLR2A ANKRD40CL NCAM1 SLC9A9 MAN1A1 A0A287BGX5_PIG BAG2 RAMP2 CD44 HACE1 LZTFL1 SH3KBP1 SPRED2 GNA12 LOC100513346 DGCR2 SLC37A4
PHLPP1 CRYZL1 NR5A2 LOC100624086 SLC39A5 CDC42EP3 LOC106506400 ALG6 POLR2B RIC3 CDA CD72 RNF11 TTYH3 CD1D SLC25A17 PAN2 LMBRD1 CNOT8 ANAPC16 LRRC40 TAF15 MRRF GPR183 LRP6
CNN3 KHNYN RETSAT SIN3A SEMA7A GLCCI1 TBC1D30 ZFAND5 NKRF ACBD5 CASC3 PSMB3 ZNF384 ARHGEF3 EAPP OGFOD2 SELENBP1 PI4K2A FAM102A CITED1 TEX264 TMEM65 TUBG2 CPE ADAMTS6
ZNF609 GBA2 VDAC2 ITGA6 CACNA2D1 ERLEC1 HKDC1 GTF2IRD1 LIMK2 SORBS1 NXN DHX16 ATL2 AP2M1 SAR1A FOXJ3 TMEM154 ITGB2 NR2C1 FXYD3 SSR4 SEC23B PAPOLG PCDH7 CDK9
SLC6A17 EMP3 NOP53 MPZL3 PRPS1 LOC100515554 B4GALT3 EIF2S1 ATP6V1B2 SMYD2 TNPO1 RALGPS1 DOCK9 VPS8 PRDX4 KATNIP TIMP3 UTP23 WDR59 NAAA KIFBP CEP350 SLC37A1 ECI2 LRRN4
AUH CNOT3 LAMP1 CPEB4 HEPH CDK2AP1 INTS4 TXNL1 POLR3C SH2B3 SMG5 RHOA NME7 MYH15 NAA35 KLF7 I3LAX9_PIG ITGA10 DNAJB12 FBXO3 LOC100622590 PYURF BABAM1 GPAA1 FUCA2
TP23 NECTIN1 ZNF827 UBE2W LOC100524855 PFKFB2 NUP133 EPAS1 ITGA1 SPG7 UPF3B GARS1 LOC100523244 DHX15 ISX ABITRAM SYF2 SLC1A5 ASS1 HPS1 ASAH1 TNRC6B ACSS2 PLEKHO1 RPL13A
TXNRD2 TMTC3 TNRC6A ADGRD1 CRAT IKZF2 WDR75 PHB1 PXMP4 MAZ PPP1R10 KIF16B CMAS BCL9L SHQ1 IL4R ZFP14 MTF2 PLBD2 ERLIN2 AGPAT1 DELE1 TRA2A SLC28A1 DDX10
CPSF6 STK36 RABEP1 UBR1 GPR52 MYBL2 F1RHI4_PIG PDK1 CAB39L ABHD3 NRBF2 ANKS4B VPS53 DNAJB3 SF3B4 LOC100512195 VWA5B2 EPHB3 COBLL1 CIDEC DUSP11 PRDM4 KLHL18 ERAL1 TGM2
DENND4C LANCL2 ARHGDIB GNL3L PRPH TBC1D2B PCNX1 UBE2Q1 LAMTOR5 CHMP3 LARP4B TMEM263 HCN3 PIGC KANSL3 SELL PABPC4 PSMD8 RINL A0A287ARF8_PIG SZRD1 ATP2C1 AKAP17B JAK2 CASP8AP2
ERG YLPM1 COX17 PPP2R1A TEAD4 TM4SF5 SVIL GUCY1B1 BRCA1 DCAF17 NUP153 CPLX1 SDK1 SYNE2 SPO11 SNX29 DLST MEIS2 FZD4 MRPL52 PCOLCE PTBP2 KIAA1671 KCTD5 COX7C
ARHGEF5 NPAS2 EIF2AK2 GLS MXD4 IKZF5 EPB41L1 NDUFS6 GNG2 PLTP GATA4 MIER1 DESI2 CPLANE1 ITGA4 RBM26 PPP1R9A GRAMD1B LOC100624152 SHTN1 MARF1 MYO1B CTH LOC110258087 TM2D3
CD276 BCL2L14 CASTOR1 ACOX2 ELP1 ARHGAP21 GFRA1 PGM1 SUDS3 HECA U2AF1L4 SLC39A4 NKD1 NECAP2 VPS37A SPRED1 JMJD8 VASH1 PPP1R16B NPC2 DCT RPL35 DPP8 MRPS34 STOM
MTMR11 PGC PLEC STK3 MXI1 DHCR7 NKX2-3 DNAJC15 MRPL13 PTGES EZR ARHGAP31 LIMS1 CZIB CSF3R STAG2 NRDC PUS7 CACHD1 TJP2 NDUFB6 WWOX LOC100624226 ECD SLC25A1
ZNF445 LRRIQ4 CAPZA2 HELB STAU2 GPD2 GLRX5 MRPL35 CEP41 LIMD1 NICN1 GALNS MED23 SRP9 CCNB1 GMPR2 NUAK1 RGS16 PCIF1 UGCG SMAP2 CHD4 MIR503 ENOPH1 SPTLC1
CCL4 MBTPS2 RUVBL1 ND6 CASZ1 DALRD3 RND3 LIF KCTD2 GBA3 ELN MASTL SZT2 SIDT2 TSKU ASTE1 LGALSL STXBP6 NABP2 GDAP2 ERMP1 FRMD6 TMEM243 TANGO2 MEX3A
LOC102166678 APOBEC1 TFAM RAB4A NEDD1 ULK1 TSEN15 EAF2 MTCH1 CERS5 SKIL ATP6V0A2 TMEM47 FUNDC1 TMEM62 CD109 ENTREP1 TMEM43 NDUFB2 ZDHHC3 MMS19 LSM3 PPP1R7 WSCD1 EXD2
SCPEP1 CTDNEP1 CSTF2T HNF1A LRRC8A IRAK4 NUMA1 SLC52A2 PATZ1 HDAC4 TUFT1 ADGRG6 HEATR5B MTUS1 SYNGAP1 ILK ARPC3 SRSF10 CSRP2 TOMM7 FGD6 ATP5F1E RNF170 KIF1B ABCC1
CDC42EP4 MAP3K7 AP2A1 PIR MMP9 SNX5 ssc-miR-769-3p MIR195 DENND10 WDR19 AEBP2 MED12 IGSF3 DAAM1 RNF5 ARAP2 MTR FCSK DCAF1 PARP11 NIFK RAB6A CREM POLDIP3 GRK5
CLPTM1L RBAK WHR1 ITIH5 LOC100521229 APEH C1QTNF1 LONP2 TRIM40 PLEK2 COQ2 STK35 GDPD5 IFIT5 PEA15 ATG4C TIAL1 MYO1E GTF3C4 RBM10 AP1B1 DARS1 HLCS ZNF329 EXOC5
EPG5 CTSO EPB41L2 IL17F KYNU CARNMT1 MRPS35 BCL3 INPP5B GSTM3 SHANK1 ARL1 SMTN ESCO2-2 CHST15 MSRB3 SLC46A3 EDC3 HP1BP3 GTPBP10 CAVIN2 GALNT12 KITLG GPAT3 DNAJB11
FAM185A CYP2D6 GYG1 VTI1A MICAL1 DYRK1B GSKIP TPST1 SERPINB9 MYO6 LSG1 CD200R1 TRIM23 MAPK4 MYH1 SLC9A1 CNOT4 GLA PGAP6 C2CD5 LOC100157018 ZBTB39 RORA AGPAT3 UBE3C
TRAF4 SLC25A44 MORC3 EDRF1 GNG10 LCORL EXPH5 MMUT ERI3 APOO PLGRKT TPRA1 ZBTB47 RNF115 JCAD PEAK1 SRSF9 GLCE LZTS2 IMPA1 GOLGA4 CCPG1 SMAD9 PHEX PHB2
STK24 ZGPAT TMEM214 HS6ST1 ZNF280B SNTB2 SCAF4 TMEM41A ANXA6 RHOQ SSPN TMC4 ARHGEF2 TANC2 RARRES2 CHN2 SLC44A3 RNASET2 ATF7 ENG NR2F2 EIF4A3 SULF1 CWF19L2 EMG1
SLC16A5 KCNN4 CDH11 MGLL TAF4 PKIB SLC71A1 MGMT SDF2 IAH1 GPR39 HLTF MROH1 SNORC SACM1L TBC1D22A TMCO1 RERE NAA25 OSTM1 EFEMP1 RGS5 INTS6L CALCOCO2 PDLIM3
ROCK2 DGCR8 CKM EIF3A SYNE4 NDUFA9 FBXW4 LOC110255360 PPCS NHS NFXL1 TAPT1 ATP23 KATNAL1 RYBP ITGA5 F1SCQ0_PIG VCPIP1 MRM1 EXOSC9 FAM120B C1GALT1C1 SLC25A43 SNAP29 RFX3
ITPRIP CYP4V2 KLF13 MRPL14 PRKAA1 PTTG1IP KLHL9 LOC100521688 ATP6V0C CPEB2 BABAM2 AKTIP TRPS1 CD22 DCAF12 LOC100512174 LOC100512181 POLR2G JARID2 RPP38 CCDC93 RARS1 PUS10 EHD4 CDKN2AIP
DTX3L HELLS F1RNZ2_PIG PLAGL1 SRD5A1 ALDH1A1 CLIC4 NRP1 ACAT1 DHDDS PSMD10 DHFR TSPYL2 NAP1L1 RBPMS2 TCF4 SH3GL2 EGLN1 ACSL1 R3HDM1 ANAPC7 PGS1 CHORDC1 RWDD4 MTREX
FA2H MMP2 ST3GAL3

Genes annotated directly: confidence 2, Array (1107):
CALD1 UCHL3 PSMB4 MICU2 ZC3H7A ARL6IP1 ANKRD52 TTC13 SLA-DQA MKLN1 SHOC2 LMAN1 STX5 VAPB EXOC4 ssc-miR-202-5p RPS9 S100G UBB PPP1R2 EXOSC7 TIMP2 CSDE1 ITGA2 LMBRD2
LOC100739719 ADGRE5 SRI SLC39A11 HNRNPA1 IDH2 PSAP USP3 APEX1 RAB9A FBXO21 ARL6IP6 BTBD3 PLPP2 TMPRSS15 C16orf72 TPI1 TUBB LAPTM4B RPS24 ERP44 SEL1L ARVCF EPS15 F11R
LOC102165761 CES1 ILRUN SLK LOC100522887 LRRC28 SLA-2 CD302 CAPN2 SGK1 ZFP36L1 DNAJC3 PHYH TAX1BP1 ANTXR2 B4GALT5 SLC26A3 LUZP1 TMEM141 GSTA1 ENPP4 ATXN1 ARHGAP35 ATP5IF1 EDEM3
SAT1 PHF11 JOSD1 LOC100517524 GOLM1 PPP4R3A ARL15 CCDC186 SRGN CD3D RALGAPB HSPD1 CTNNB1 CMPK1 SLC30A6 AHCYL2 MMADHC TPM2 IGF1R MRPS10 EIF2A NKTR ENTPD1 MYO1D UQCRC2
TC2N COX6A1 RPN1 TMEM131 BSG STIM1 SAP18 AGR2 ALG11 NF1 SF3B1 MAL2 PPT1 DES C1QB PNLIPRP2 KHDC4 SDHA MUC2 CLDND1 USP9X ZNF652 DPP4 PDE4D ADNP
CCAR1 IGF1 BAIAP2L1 A1CF ADIPOR2 NDUFV3 GPAT4 UBE2L3 ATG4A CYP3A22 PUM2 AP1G1 CXADR PIK3AP1 RFX7 ALDH9A1 SPINK1 CDIPT TET2 SURF4 BBX PDIA6 SRSF1 CYBRD1 PTPRC
TPM1 HACD2 PCNA UBE4A ACTR3 CUL3 MAX ACTR2 PRKAB2 FUBP1 ND4L EXOC2 MORF4L2 ZBTB22 CD2 NFKBIZ TJP1 SLC44A1 TFRC VPS36 RPL8 PDE8A ATF6B MEF2D NCOA4
IFNGR1 LOC100621389-5 SPARC COL6A3 EIF5A BCLAF1 TLK1 PARM1 PHIP CALM1 KCNE1 STK17B IL6ST RC3H2 DDR1 TSC22D3 H2AC21 LY6G5B SLC3A1 LBP TENT5C ANXA11 MRPS21 EPRS1 TFF3
NDUFS4 CCDC6 DPM1 COL6A2 SPCS2 PDGFRA LGALS2 ABHD16A MAPK1 USP24 PGM5 PTP4A1 MAGT1 TMED2 SLC30A9 HIF1A TMEM54 FBN1 RPL6 PGAP1 AP3M1 SGPL1 GOT2 TSC22D1 ACTG2
RIOK3 TRAPPC6B GPX2 SF3A3 ALDH18A1 TEAD1 TSPAN3 RAD23B ERGIC2 TMEM144 ARFGEF2 RC3H1 ABI1 KMT2E CDC45 GGN CD2AP ABCE1 BIRC6 SELENOF AKAP13 C5orf51 BACE2 YPEL5 ATAT1
GDI2 RACK1 TSN SLC29A1 PLPP1 ARCN1 ATP2A3 RRAGA PPP4R3B ANKIB1 CLCA4 LYPLA1 CKB SMAD4 CD9 PCMTD1 ACOX1 ACTR1A EEF1B2 HSPA5 FOXO3 TPD52 HNF4A FDFT1 OGA
GLIS3 TMSB4X HNRNPA2B1 MEX3C PFKP PGRMC2 GREM1 ID2 STT3A GOLPH3L ANKRD17 TGFBR2 SPARCL1 ANG PKN2 CUL1 UBE2K PAK2 GET4 ATP5MC2 RPL34 TAGLN CFI TRA2B NCK2
BMPR1A USP7 SRSF2 CES3 CPSF3 HSP90AA1 PPP1CB CASK ACTR1B FBXL5 NDFIP2 LOC100737113 TMEM45B DCAF7 PCBP1 PRELP MIR328 BAG6 TMED10 CEBPD FAM3C SLC16A10 SNU13 GHITM SCARB2
MYL12A NCKAP1 LTA4H SARAF MYH11 PIK3R1 AGPS ATP8B1 SRPRA RCSD1 FYCO1 MAP3K2 G3BP1 LOC100520273 SLC9A2 DUOX2 RYK POC1B RNF146 PPP1CC GALNT7 GNAI3 TXNRD1 IKZF3 HMGCS1
TUT4 TRAK1 HOOK3 RRBP1 OLA1 CCNT2 UCHL5 TP53INP1 DYNLRB1 RGPD4 RAE1 PTEN MYADM IGFBP5 SLC7A7 NISCH SEC62 EWSR1 RDH11 ECPAS ARF1 CSTB DNAJC10 PIGU H3-3A
CLEC2D DAB2 EIF3K RAB7A OAT IQGAP1 DSG2 PTMA EXT1 GPCPD1 ATP8A1 OXA1L PKIG REXO2 HNRNPC FN1 FRY LOC100623255 BNIP3L LOC100519675 UBR4 PSENEN NPTN TAOK3 CNIH4
TMEM9B C4A DCN NARS1 SLC30A10 MRPL49 PABPN1 PPP3CB TUBA4A C5 ZC3HAV1 SLC51B MOB1B APH1A UBN2 PNRC1 ATP5PB EPCAM TPCN1 ACTN1 KMO KIF5B DENND2D UTRN CHP1
MYL9 RHOU ARID2 FAM3B CLINT1 ACTG1 SEC31A TNKS2 LOC100626318 TRIP12 A0A5G2QCF0_PIG KRT20 CCNI A0A5G2QKX6_PIG STX17 VPS4B PPIL3 MSN GALNT10 ZNRF2 CDC27 DPY30 TOM1L1 ADD3 DECR1
HSPB6 FHL1 RAB27B PPP1R12A AKR1A1 PGAM1 ATRN LAMC1 PNISR HNRNPL SLC39A14 GABARAP CDC73 A0A5G2QBT0_PIG GCNT3 CD47 HSP90AB1 FHIP2A AOC1 ST13 FCGRT CD86 UBD C1QC GNAI2
GALK2 EMC4 CIDEB PIGB SDCBP PSME2 STAM2 VDAC3 SYNPO2 NBN RPL19 YBX3 LOC100624650 PAPOLA EIF4EBP2 VMP1 FBXL20 ACTN4 GSK3B DAD1 RANBP1 MAB21L3 TOP2A RAB14 CYBB
MGA PPP2R1B MACF1 LDHB SLC7A9 DDX17 TAB2 MGAT4A IRAK3 ATF6 TMEM45A ADGRG7 SLA-6 NPEPPS GLTP SMPDL3B TSPAN1 ADAM19 PSMB1 CETN2 SLC5A8 KLF3 LOC100515348 C6 USO1
EPHX1 ATRX XBP1 SYNJ2BP NOP58 TAP1 EIF5 RNPS1 NFE2L1 SETBP1 GAB1 PRRC2A HDAC1 CLCN3 TMSB10 SLC30A7 PRKCI SRPK1 CEACAM18 SORBS2 ACE2 COX5A EIF6 USP25 PPARGC1A
CERS2 ZMAT2 STRADB MLXIP VCP PLP2 SUCLG1 ARRB2 GOLGA7 DAZAP2 STRN COPA NOL4L ATP13A3 KPNB1 VPS26A SLC6A8 LOC100157285 PLXNC1 MANEA PDE5A ACSL3 IGBP1 GOSR2 PXK
CACUL1 GPR155 UBA1 PPT2 FGFR2 LENG8 CLDN4 MSMO1 AIDA NABP1 SEC61A1 SREBF2 RAB2A MDM2 FLNB UVRAG AKR7A2 LARP4 GTF2A2 SSB KCNMA1 ANXA2 HSP90B1 SMARCA5 QDPR
TAOK1 PARP14 THRAP3 BMPR2 TENT5A BAZ1B EI24 CCK MDH1 MECOM ARHGAP5 NUDT4 GBA1 ZBTB38 ITPR2 ABCC2 CEBPZ MED6 PRKCA NOL3 PPP2CB TNFRSF1B RBMX CORO2A NFE2L2
ACTC1 TACC1 KLHL24 ABCA5 ARPC5 CTSH UBA3 SLC35G1 CXCL12 CPPED1 CPS1 TPR WSB1 RSC1A1 VCL ATF7IP RPL36AL CTSS FOXN3 PHF20L1 TMC5 DDOST COX7A2L SLC39A7 GANAB
PPM1A GJA1 TRAM1 NCSTN EXOC1 PSME1 QKI ACTA2 RBM39 BRI3BP CCSER2 RHBDD2 NDUFB8 IFRD1 GMDS NELFCD NUDT7 BAZ2B PPARG PTBP3 GSR MAOA NUCKS1 HIPK1 NDUFA12
TBL1XR1 EIF4G3 ZFP36L2 LGALS3 STT3B PABPC1 CPD SLC15A1 FEM1B JMJD1C UQCRC1 CREG1 ATF4 HNRNPK MTDH GHSR RETNLB INO80D SLC3A2 PRLR MAN1A2 NQO1 YIPF3 MRPL17 YWHAH
GLUD1 MAPK1IP1L CLOCK VEGFA TBC1D5 CDS2 ZBTB44 MPZL1 CFLAR ZZEF1 CNOT1 RPS5 NID1 STAT3 TXN RPRD2 ATXN2 LOC100127131 ACP5 NCOA3 PPA1 TLR4 TAGLN2 IPO5 UGGT1
LCP1 GNA13 HTRA1 BZW1 PRP4K AGFG1 PPIB VAMP7 TM9SF4 CDC42 LRBA UGT1A6 CCNY GLG1 KMT2A SFT2D1 ATP6V1A CTSZ C2 C15orf48 SUMO2 BNIP3 EIF4A1 PIK3C3 KRT8
PFN1 PTDSS1 PLD3 RAPH1 ACP2 NUFIP2 HNRNPF GRN ASCC3 UBE2J1 SF3A1 COX4I1 LOC100152536 MFSD6 PLPP3 MED28 SST GSC2 LRRC58 FERMT2 ABCG2A ERP29 CAV1 ABHD2 ADA
ESD PYGL RTN3 ATAD1 LIMA1 CD164 PDHA1 SLC16A1 ARSA COL3A1 ARFGAP3 LOC100624648 NDUFV2 IST1 CFTR VPS29 SOD1 COPG1 CD53 CYB5B ODF2 WAC NFIB OTUD5 SEC63
LOC100158121-2 DOCK8 FH DEGS1 ARRDC4 SERP1 LCLAT1 TXNDC15 POSTN RALBP1 A0A287BDP1_PIG AIMP1 FOXK2 HSD17B8 BCL2L11 UGDH ENO1 SP3 ssc-miR-181d-5p CSNK2A1 PCLAF MED13 SYNCRIP VIM BUB3
ROMO1 LGALS9 EIF4G1 ECE2 FUT8 PRDX1 ATP6V0E1 HNRNPUL1 GFPT1 YWHAQ ARPC4 MCL1 SLA-DQB1 SRRM2 ZBTB17 KARS1 DYNLL1 FNDC3B HSD17B12 SMC3 PRPF8 MEAF6 TM4SF4 SLA-11 CALB1
ANKH ANXA4 EIF3L PERP HADH APLP2 TM9SF2 WASHC5 CCDC25 DBNDD2 RPL14 PSMB6 RPL10A DCTN4 DYRK1A RPSA YWHAZ C4BPA HUWE1 DPAGT1 NRAS PDCD6IP A0A5G2QSM7_PIG RPS27 FLOT1
EPB41L4B WDR82 MGAM2 PLCB4 WIPF1 ALDOB PCYOX1 TAF1 PIK3C2A CDK4 RPS18 LAPTM4A SPTLC2 GOSR1 TOMM22 R3HDM2 FTL TRAM2 SLC25A3 TXNDC12 ARF6 CASP3 BCL7C ETS1 DLG5
ENTPD5 ITM2C TM9SF3 RAB5A CREB3L2 KCMF1 ZDHHC6 NR1I2 GOLM2 CTSC GLT8D1 FLRT3 DDX6 FRK CTSB KIDINS220 F1STV2_PIG EHHADH SLC4A4 HMGN4 BRD2 GLUL PLS1 EIF4A2 GMFB
COPZ1 WIPF2 YEATS2 MMP1 ATP1B1 SRF CBX3 MBNL1 CAPZB LARP1 POLR2F DLG1 ELOVL5 MSL3 SLAIN2 ONECUT2 COL1A2 KIT ABLIM1 ATP10B MYOF IDE ACTR10 NSD3 ABCB7
SLA-DRB1 FBXO8 PRELID3B NCOA1 CYLD RPS12 LOC106504368 USP32 SQOR PDIA3 SSR3 RNF4 CA2 ACSS1 PLOD2 H1-3 I3LBH4_PIG IVNS1ABP RBM47 RAB10 LOC100517166 CCNG1 NACA SEC24D ACLY
FYN PPM1B LGALS4 ARPC1A ETV6 CHPT1 LGALS8 LOC100625897 ABCG5 TXNDC5 HMBOX1 ABI3BP CNGB1 SLC4A7 MED13L MORF4L1 PRDM2 PCBP2 ZNF644 MID1 SERTAD2 XPNPEP1 TXNDC11 PDIA4 MXD1
DIMT1 EGLN3 SORT1 CKMT1A NBR1 SLC38A2 KIF2A PRCP SRSF3 DKC1 C1QA SQLE DR1 LOC100154071 LOC102164863 BTBD7 UBAP2L PIAS1 ssc-miR-499-5p STAT1 RPL12 ATP5F1B RPL5 PARG TFG
ATP11B FRYL RB1CC1 VIL1 PRSS36 RPS6 OAS2 PICALM TAF9B ANTXR1 MCM2 SOS2 PRRC2C ATP2B1 PBX2 C7 PAK1 PPP3CA NCOA6 RUBCN SEC23A REEP3 CDKN1B TRIOBP SETD7
ACO2 GRK3 MAPRE1 SUZ12 HACD3 SLC39A9 KLF5 CYTH1 ENTPD7 PSME3 BHLHE40 ERCC3 ITPA CCND2 PRKAR2A EIF3H ST6GAL1 ANO6 RAB1A CLTC BPNT1 CNOT6L EFR3A PSMA4 PPIA
ATP5F1A ZNF207 HSD17B4 TCF7L2 SELENOP APOB SF3B3 ISG12(A) CAP1 KRTCAP2 DCTPP1 THOC2 PNRC2 B4GALT1 BRAF DNAJA2 TXNIP UBAP2 P4HA1 PRORP ZAR1 SRSF7 CPNE3 SDC4 RNF10
GPM6B STX16-NPEPL1 SLA-DMA MAPRE2 TSLIG3A SERBP1 CHMP4A

Genes annotated directly: confidence 3, Array (77):
A0A286ZUD7_PIG, ACTB, ANPEP, APP, ARPC2, ATP1A1, ATP5MC1, ATP6, ATP8, B2M, BPI, C3, C9, CFB, CFH, CFL1, CLCA1, COL6A1, COX1, COX2, COX3, CYTB, DDX39B, EEF1A1, EIF4H,
FCGBP, FCN2, FKBP1A, GAPDH, GNAS, GPI, HLA-DRA, HSPA8, IGF2, ITM2B, JAK1, JCHAIN, LAMP2, LGMN, LOC100513868, LPCAT3, LUM, LYZ, MDH2, MLEC, MUC13, ND1, ND2, ND3, ND4,
ND5, NFAT5, NUDT3, OLFM4, PGK1, PIGR, PKM, REG3G, REG4, RPL4, RPS3, RPS4X, SDHB, SLC25A5, SLC31A1, SLC40A1, SLC44A4, SON, SPINK4, ssc-miR-10a-5p, SSR2, TFF2, TLR3, TM4SF20, TMBIM6,
TMEM59, YWHAB

Identifier: BTO:0000365
Parent terms: part of small intestine
